Organism: Homo sapiens
Source: Enrichr library PFOCR Pathways 2023
Set type: genes read from a pathway figure of a published paper
Resource: https://pfocr.wikipathways.org/

Genes (25):
- IL20 (interleukin 20)
- TNF (tumor necrosis factor)
- EDA (ectodysplasin A)
- LTA (lymphotoxin alpha)
- OSM (oncostatin M)
- IL9 (interleukin 9)
- IL6 (interleukin 6)
- AMHR2 (anti-Mullerian hormone receptor type 2)
- PRL (prolactin)
- LEPR (leptin receptor)
- TPO (thyroid peroxidase)
- FAS (Fas cell surface death receptor)
- KDR (kinase insert domain receptor)
- IL23A (interleukin 23 subunit alpha)
- CXCL1 (C-X-C motif chemokine ligand 1)
- CXCL2 (C-X-C motif chemokine ligand 2)
- VEGFA (vascular endothelial growth factor A)
- EDAR (ectodysplasin A receptor)
- NPS (neuropeptide S)
- MET (MET proto-oncogene, receptor tyrosine kinase)
- LEP (leptin)
- HGF (hepatocyte growth factor)
- TSLP (thymic stromal lymphopoietin)
- IL6ST (interleukin 6 cytokine family signal transducer)
- LTBR (lymphotoxin beta receptor)

Gene set: PMC5607433 F5
Study: PMC5607433
